Organism: Rattus norvegicus
Source: Rat Genome Database disease ontology annotations
Evidence codes: ISO sequence orthology

Genes annotated directly (1):
- Aass (aminoadipate-semialdehyde synthase): ISO from ClinVar PMID:28492532

Disease: Lysine Intolerance
Identifier: DOID:9002093
Parent terms: is a hyperlysinemia
